Organism: Homo sapiens
Source: Harmonizome dataset GO Molecular Function Annotations
Set type: molecular function
Association: gene-molecular function associations from curated gene annotations
Measurement: association by literature curation

Genes (38):
AKR1C2, CYP2C9, MSMO1, NOS3, CYP4F12, CYP4A11, CYP27B1, CYP3A4, FMO1, AKR1C1, CYP46A1, MTRR, AKR1C3, COQ6, CYP51A1, MICAL3, CYP1A1, FMO2, CYP7B1, FMO4, SQLE, NDOR1, CYP8B1, CYP39A1, CYP4F3,
KMO, NOS2, NOS1, CYP2E1, FMO3, CYP27A1, CYP4F2, MICAL2, MICAL1, CYP2C19, CYP4F11, CYP7A1, FMO5

Gene list: oxidoreductase activity, acting on paired donors, with incorporation or reduction of molecular oxygen, nad(p)h as one donor, and incorporation of one atom of oxygen
Catalysis of an oxidation-reduction (redox) reaction in which hydrogen or electrons are transferred from NADH or NADPH and one other donor, and one atom of oxygen is incorporated into one donor. (Gene Ontology, GO_0016709)
Link: http://amigo.geneontology.org/amigo/term/GO:0016709
